GO term: N-box binding
Species: Bos taurus
Database: Gene Ontology annotations
Description: Binding to an N-box, a DNA motif with the consensus sequence CACNAG that is found in the promoters of genes expressed preferentially at synapses.
Identifier: GO:0071820
Synonyms: N box binding; N-box promoter binding
Parent terms: is a RNA polymerase II cis-regulatory region sequence-specific DNA binding
Aspect: molecular function
Evidence codes: IBA biological aspect of ancestor; IEA electronic annotation; ISS sequence or structural similarity

Genes annotated directly (1):
- HES1 (hes family bHLH transcription factor 1): enables, IEA; ISS (has input UniProtKB:P35428); IBA
